cytoplasmic ribonucleoprotein granule (GO:0036464)
Caenorhabditis elegans, WormEnrichr library GO Cellular Component AutoRIF Predicted zscore

Set type: genes predicted for the term from their co-expression with genes already linked to it

Genes (200):
oops-1, bath-40, F56C9.6, tcc-1, egg-4, parp-1, tbc-2, par-3, cpar-1, mip-2, orc-1, cyp-31A2, daz-1, W06B4.1, F54E12.2, ima-2, puf-5, npp-14, nemp-1, ZK688.5, R119.1, mex-5, trcs-2, F02E8.4, sqv-5,
larp-5, nos-1, T11G6.5, memi-1, ent-5, mex-6, hrde-1, mask-1, ufd-3, sep-1, rcor-1, rnp-8, ced-3, C32D5.10, elli-1, Y65A5A.2, perm-1, cgh-1, aka-1, T19B4.5, zyg-11, C27D9.1, wdr-5.3, gld-1, pid-5,
puf-8, cpg-1, lin-36, F55A11.7, sun-1, clk-2, mex-1, F26G1.1, C50E3.5, puf-11, rskn-1, usp28, cye-1, cpb-3, gld-4, crml-1, nefr-1, wago-1, tbcd-1, samp-1, F55A12.5, mrp-4, set-9, ubxn-6, T07C4.3,
let-99, ima-1, pod-1, usp-4, rmh-1, dagl-2, egg-3, F43D2.2, puf-3, Y43E12A.3, Y41D4B.4, usip-1, npp-7, memi-3, spn-4, lin-41, oma-2, klc-1, C06A1.4, mre-11, F31F6.2, mes-1, meg-1, F56C9.10, F31F6.3,
F19B10.5, T24D1.3, gla-3, ptc-1, msh-6, C14B1.7, ztf-20, plk-3, rme-2, rga-3, egg-2, pup-2, pqn-20, C50B6.3, cdc-48.1, pgap-1, zif-1, uba-1, maco-1, K12D12.5, cpg-2, H05L14.2, ptr-2, deps-1, R04D3.3,
Y59A8B.21, hcp-1, hpo-40, rad-54.L, picc-1, K09E3.7, wee-1.3, cey-2, xnd-1, gon-14, egg-1, npp-9, C27C12.3, F31F6.1, egg-6, mrp-7, glp-1, pold-1, cbd-1, K11H3.8, acly-2, Y48G1C.8, klp-19, F45F2.10, Y56A3A.16,
slmp-1, F23D12.2, marc-3, M106.2, lotr-1, sel-5, dnj-5, dab-1, gld-3, ntl-2.2, puf-6, gfat-1, snpc-1.2, Y57A10A.31, meg-2, rict-1, gln-5, memi-2, D1044.6, kca-1, gfat-2, K11H3.4, acs-13, F41H10.3, lat-1,
mip-1, egg-5, rev-3, kin-4, maph-1.2, gldi-5, wago-4, zyg-9, ifet-1, nos-3, dna-2, inpp-4B, gyg-2, H04D03.2, apx-1, cey-3, puf-10, chs-1, zwl-1, gls-1, dgtr-1, xpf-1, sumv-1, prg-1, C01F1.6
